Organism: Homo sapiens
Source: Harmonizome dataset GAD Gene-Disease Associations
Set type: disease
Association: gene-disease associations curated from genetic association studies
Measurement: genetic association by data aggregation from genome-wide association and other genetic association studies

Genes (20):
- FASLG (Fas ligand)
- DBH (dopamine beta-hydroxylase)
- HTR2C (5-hydroxytryptamine receptor 2C)
- EDNRA (endothelin receptor type A)
- INSR (insulin receptor)
- HTR2A (5-hydroxytryptamine receptor 2A)
- DRD2 (dopamine receptor D2)
- SLC6A4 (solute carrier family 6 member 4)
- CACNA1A (calcium voltage-gated channel subunit alpha1 A)
- ACE (angiotensin I converting enzyme)
- ATP1A2 (ATPase Na+/K+ transporting subunit alpha 2)
- MTHFR (methylenetetrahydrofolate reductase)
- SLC6A3 (solute carrier family 6 member 3)
- ESR1 (estrogen receptor 1)
- KCNJ10 (potassium inwardly rectifying channel subfamily J member 10)
- CASZ1 (castor zinc finger 1)
- GABRA5 (gamma-aminobutyric acid type A receptor subunit alpha5)
- EDNRB (endothelin receptor type B)
- KCNJ9 (potassium inwardly rectifying channel subfamily J member 9)
- CACNA1E (calcium voltage-gated channel subunit alpha1 E)

Set: migraine with aura
A migraine characterized by migraine headache which is preceded or accompanied by a transient focal neurological phenomenon. (Human Disease Ontology, DOID_10024)
